Transcription factor: TP53 (tumor protein p53) (part 1 of 6)
Species: Homo sapiens
Database: UniBind robust binding sites
Method: ChIP-seq peaks with a well-placed motif match, within 1000 bases of a transcription start site; from most of the collection's experiments

Genes with a site, most supported first (16610):
GDF15, CDKN1A, ENSG00000290057, AEN, REV3L, TRAF3IP2-AS1, LINC02846, MIR34AHG, LNCTAM34A, LOC101927557, BBC3, DCP1B, AC005342.1, MDM2, ENSG00000289208, PHLDA3, TRIAP1, GATC, RPS27L, CMPK1P2, BAX, AC025752.1, AC084082.1, CFL1P1, PCNA,
PVT1, MIR1204, PPP4R3A, PURPL, PRDM1, LIF, LIF-AS2, ENSG00000226965, TRIM22, ENSG00000289885, RNA5SP200, PTCHD4, AL353138.1, CDC50A, ENSG00000289578, FAS, ACTA2, TRAJ8, TRAJ7, SLC12A4, EIF2AK3-AS1, ENSG00000226859, TNFRSF10B, TNFRSF10B-AS1, EDA2R,
ENSG00000289082, LINC01707, MDM4, CHD9NB, TEPSIN, NDUFAF8, EGFLAM-AS1, ENSG00000279965, DNAJB6P8, AC117394.2, PLK3, CPEB2-DT, LOC105377329, SESN1, LOC107984928, MIR34BHG, CYGB, AC015802.5, CCNG1, ENSG00000254186, E2F7, MRPL27, LOC105373888, ENSG00000231802, SPATA18,
AC008875.1, BLOC1S2, ENSG00000230098, ZNF524, APOBEC3H, ARPP19, RPS19, AC092265.1, TRPC2, MIR6867, ENSG00000266904, ZNF56P, RPS24P12, KLKP1, FBXW7, TRIM32, ASTN2, DHRS3, ENSG00000288927, INPP5B, LINC01164, XPC, LSM3, ASCC3, ENSG00000260000,
S100A2, PIDD1, PDE4C, ABCA12, MTA2, TAFA2, CMBL, ENSG00000223508, PMAIP1, Metazoa_SRP, CROCCP3, FRMPD2, DDB2, ZNF561, ZNF561-AS1, HNRNPUL1, WDR43, ENSG00000229976, LINC02236, TNFRSF10C, SARS1, DEAF1, EPS8L2, SAC3D1, ENSG00000197943,
TRAF4, AC010761.2, AC005757.1, MIR6512, GPX1, ENSG00000248763, SRA1, AC124276.1, LRP1, ZC3H7A, PPM1D, LOC124904294, MIR3189, ZNF473-AS1, ZNF337, ENSG00000226465, GPR87, HSPA4L, TP53INP1, PINCR, ENSG00000289426, DRAM1, ADRB2, TNFRSF10D, NDUFAF6,
CEL, CYSRT1, AL162741.1, AMZ2P1, RNU6-520P, FCHO2, ENSG00000272081, ENSG00000277188, AL359852.2, ENSG00000228248, ENSG00000283234, ENSG00000277563, VN1R90P, MIR6887, AC068057.1, AC019197.1, GBE1, ZBED11, ENSG00000288606, CROT, TP53TG1, ENSG00000273623, ENSG00000276185, TMEM68, AC005865.2,
ENSG00000291189, LINC02875, TYMS, ENSG00000176912, CFLAR, SNX5, MGME1, Y_RNA, AC112219.2, GASK1B-AS1, CRPPA, ENSG00000196295, RNU6-532P, INKA2, AL139237.1, LINC02659, LOC124902847, AC004241.4, ISCU, PRKAB1, PRKAB1-AS1, AC090518.1, RAD51C, AMZ2, ICAM4,
TNFRSF10A, TNFRSF10A-DT, INKA2-AS1, PANK1, PANK1-AS1, AC005332.1, ENSG00000233565, ENSG00000237705, ANKRA2, UTP15, SERPINE1, LOC124900243, ZC3HAV1, SESN2, NUTF2P5, RIN1, APAF1, H3-3B, UNK, MIR4738, MIR6515, MSGN1, IER3, ENSG00000281039, GNAI1,
ACER2, AL391834.3, ZNF79, SCN4B, IKBIP, LINC01629, CSNK1G1, ENSG00000260395, SULF2, LOC101060000, ENSG00000270605, RNF19B, BTBD10, AC021269.3, IZUMO1R, ENSG00000258892, MIR548H2, FDXR, SERTAD1, AC010271.2, AXL, RNU6-601P, ADA2, TCAIM, AC104187.1,
APOD, MCC, TRIP6, MIR6875, ENSG00000253438, LOC124902629, ENSG00000289919, DGKZ, FBXO22, HNRNPA1L3, NME1-NME2, NME1, LINC02028, ENSG00000249673, TET2, LOC105379699, PMS2P3, UNC5B-AS1, RN7SL838P, LPXN, ZFP91, EED, ENSG00000288809, GSE1, SERPINB5,
PPP2R3A, ENSG00000253908, AC245519.2, CSF1, LCE1E, TNFSF4, SVIL, TSPAN14, SLC25A45, EI24, RNU6-1271P, BRMS1L, AL162311.3, SRRM2-AS1, KSR1, ENSG00000289252, GNA15-DT, ENSG00000269021, AHCY, AC104304.3, LOC105374971, LOC124901527, ENSG00000289434, HRCT1, RXRA,
MIR4669, GRHL3, RPL4, MFGE8, ZNF423, TSLIG3C, GOLIM4, TNIP3, ENSG00000198948, TNFAIP8, ENSG00000275871, MIR143, RNF144B, ENSG00000260455, H4C13, RN7SKP130, PHPT1, ENSG00000288873, ENSG00000229324, MIR3659HG, LOC101927164, DDIT3, MBD6, AC135279.4, ENSG00000257820,
RNU6-59P, LINC00216, ENSG00000267312, SIGLEC14, TANC1, IQCA1-AS1, UQCC1, WDR1, ENSG00000289865, H2AC10P, H2BC10, ENSG00000290789, LINC02983, FAM87A, AC087269.3, LINC02055, KLHDC7A, NUCKS1, HHAT, ENSG00000282111, ENSG00000229751, AC044839.2, MRPL49, FAU, TIGAR,
ENSG00000280362, AC004706.1, MIR4520-1, MIR4520-2, RBFOX3, CHMP3, AP000402.1, CGGBP1, LRPAP1, RNA5SP155, RNA5SP157, ENSG00000247699, H4C2, ENSG00000273084, ENSG00000253760, MIR1587, RPS6KA1, DNAI3, BCL10, ENSG00000223653, CDC42SE1, ENSG00000290856, ENSG00000214900, RPL32P30, SMAD3,
TP53, CASC3, ENSG00000177337, PPP6R1, SNORD53B, ZNF654, PCNP, UGT2B7, UBE2D3, ADAT2, PEX3, RNA5SP221, RN7SL592P, FLNA, RNU1-1, AL137802.2, ENSG00000237074, CHRM3-AS2, PTEN, ADD3, LINC02709, PDE2A-AS1, CCDC90B, ENSG00000255234, AL365295.1,
ENSG00000258563, ENSG00000224861, FLRT2, FLRT2-AS1, RGMA, MTCH2P4, TMEM95, AC026954.3, PARD6G, MARCHF2, SNORD53, HSPE1, HSPD1, HSPE1-MOB4, MIMS2, AP001596.1, APOBEC3C, ENSG00000284554, ENSG00000285685, ENSG00000249540, ZBBX, CEP120, AL139095.5, H1-2, ENSG00000291338,
LINC02541, AC079760.1, ENSG00000289452, AL354919.2, RNU5F-1, RNVU1-2A, ENSG00000229747, DDX59, DDX59-AS1, LOC124902572, AL136982.3, KLLN, MLDHR, KIF20B, AL157400.3, UBASH3B, RABGGTA, AL096870.8, AL096870.6, LOC105370489, RNU5B-1, ENSG00000287503, ZNF469, ELAC2, AC243829.2,
PHOSPHO1, KCTD1, ENSG00000225900, GMCL1, SFXN5, ORC4, NR4A2, PGAP1, AL109976.1, COL7A1, BCL6, SDHAP2, PRMT9, LRP2BP, MIR4640, AP1S1, SEPTIN7P7, NUP214, SNHG12, SNORA16A, RBBP5, ACBD5, AL160291.1, CD82, CLP1,
FXYD2, MAP3K12, SPRYD7, AL135818.2, AL132819.1, LETR1, ENSG00000285700, CES2, AC061975.7, MIR2117HG, MIR2117, LRRC59, LOC124904154, SRP68, SEPTIN9, RPL30P3, RDH14, SULT6B1, CEBPZOS, RNA5SP96, LINC01935, ENSG00000280744, ITPA, ENSG00000289494, AL109614.1,
CCDC117, HHATL, HHATL-AS1, TMEM41A, TMEM41A-DT, ENSG00000248884, TCOF1, OR1X5P, H1-4, H4C8, ENSG00000289447, SENP6, CYREN, AC083862.3, ZNF767P, PCAT2, MINCR, LINC01503, AC245140.3, ANKRD65, HCRTR1, SYNC, ENSG00000224680, RNVU1-31, PMVK,
AL451085.1, MIR9-1HG, PYHIN1, IFI16, MIR205, TUBB8, CELF2, ZNF25, ZNF25-DT, ENSG00000230555, ADO, ABLIM1, RRM1, ENSG00000149557, SPRYD4, USP15, MIR6125, NTN4, RNU4-2, RNASE7, FRMD6, ENSG00000279520, AC004148.1, DLGAP1-AS3, LINC01416,
AC009271.1, SLC1A5, TP53I3, LOC107985876, ACYP2, AC079610.2, CXCR2, SLA2, PRPF6, LOC643014, AC022447.6, MAST4, PCBP2P3, ENSG00000276426, PHAX, CEP192P1, AC139493.2, XPO5, POLH, TRAF3IP2, CENPW, CHLSN, EFCAB10, ZNF398, ZNF425,
AL157827.2, SH2D1A, RNU5E-1, AL021155.5, ENSG00000230068, BOLA1, LCE1B, MGST3, BTG2, BTG2-DT, LOC105373289, BEND7, EGR2, ADIRF, RNU2-43P, FADS3, CAPN1, OVOL1, KRT8, FRS2, ENSG00000280138, ENSG00000279153, LRP10, PSMA6, MIR370,
CHST14, PPIB, RNU5A-1, MIR9-3HG, DPPA3P6, DCTN5, NUTF2, CENPT, WRAP53, ENSG00000262074, ENSG00000272383, ZNF750, AC010776.3, DPP9, AC020931.1, DQX1, AC022210.2, LINC01821, SAMD10, NDUFV3, CSTBP1, MLH1, EPM2AIP1, IQCJ-SCHIP1, AC074194.1,
OTULIN, OTULIN-DT, SERINC5, ENSG00000288741, H4C3, HSP90AB1, CASTOR3P, ENSG00000290805, RN7SL521P, ENSG00000200304, SCRIB, ADCK5, VPS28, DOCK8, DOCK8-AS1, CELP, ENSG00000290769, LCN15, SZRD1, RNU1-2, PUM1, RPS8, AL592166.1, SNORD55, DYNLT4,
BTBD19, ENSG00000290041, H2AC21, F11R, MR1, MARCHF8, ENSG00000289592, OLMALINC, ENSG00000289301, HRAS, MIR8087, CSTF3, CSTF3-DT, NEAT1, ARAP1, CASP1, LINC02367, AC009533.3, AC009533.4, ETNK1, ETNK1-DT, TSPAN11, GLS2, ENSG00000285528, STAT6,
METTL25, CCDC59, ENSG00000255830, RASL11A, ZNF219, ENSG00000258300, LINC02303, IGDCC4, RNU7-195P, PALB2, ENSG00000245694, ENSG00000279757, SNORD118, DRG2, KCNJ12, MAN2B1, WDR83, ENSG00000241464, AP2A1, ZNF841, SCN2A, ABCB6, CDK5RAP1, ENSG00000288878, AL161937.1,
LINC01275, MRPL39, ENSG00000237945, TMEM40, TRAK1, SEMA3F, AC134508.1, ENSG00000240766, CSTA, ENSG00000214288, MSL2, PGRMC2, AC122719.3, PIK3R1, ERAP1, CYFIP2, ENSG00000253653, MGAT1, RNA5SP201, NUP153, ENSG00000272269, PEX39, SNHG5, ARID1B, RAPGEF5,
PLEKHA8, GAL3ST4, EPHB4, TRIM35, PTK2B, AC018442.2, AL157829.1, RBM18, MRRF, RALGDS, ENSG00000270069, RERE, RCC2, ENSG00000290096, ENSG00000289014, PAFAH2, AC114489.1, S100PBP, YARS1, ENSG00000230718, DDX20, LOC101928718, METTL25B, ENSG00000271558, DENND1B,
EIF2D, CCNY, ZNF37A, ENSG00000283930, TSSC4, ARL14EP, ARL14EP-DT, VWCE, NADSYN1, FAM168A, ENSG00000214772, H4C16, AC008147.1, ENSG00000257649, ENSG00000255642, RXYLT1-AS1, AC078777.1, RPL9P24, CAMKK2, UBC, ELF1, MDP1, ENSG00000260669, ENSG00000239323, ENSG00000200385,
SOCS4, WDHD1, IGHV3-20, AC020891.2, C15orf40, ENSG00000288850, CHD2, MIR3175, AC106742.1, IL34, SMG6, NLRP1, LINC03146, CCR7, DHX8, SAP30BP-AS1, DLGAP1-AS6, LOC124904358, HSD11B1L, AC008759.3, RPS7, LOC124907726, EIF2B4, SNX17, CYP1B1,
HNRNPLL, CALM2, ENSG00000273269, PNO1, DNAAF10, RETSAT, ELMOD3, CAPG, USP39, TXNDC9, AC005042.2, ACADL, ACO2, ENSG00000235159, ENSG00000289044, NEK10, GPD1L, ENSG00000285539, SEMA3B, ENSG00000232352, AC096920.1, PRICKLE2-AS3, TMF1, SEC61A1, ENSG00000288700,
AC092943.2, ENSG00000289859, POLR2H, SEC63P2, AC104066.4, PLAC8, SPRY1, ENSG00000249293, SNX2, PITX1-AS1, CANX, MIR4638, ZNF165, ENSG00000204110, EEF1A1, CITED2, SASH1, TNS3, ENSG00000226962, DNAJB6, TTI2, SNORD13, AC048387.1, DPY19L4, AC100822.1,
RIC1, INCR1, SLC25A51, ENSG00000232815, WHRN, RNU5E-4P, LOC105376892, AL691459.1, ENSG00000233235, RNVU1-22, PI4KB, AL391069.3, KCNN3, IER5, ENSG00000289589, RGL1, ARPC5, AC097065.2, RNF187, ENSG00000279306, AL161640.1, DDIT4, MBL3P, IFIT3, TRIM8,
PSMA1, AC090692.3, WDR74, ENSG00000278144, FAUP4, FCHSD2, LINC02728, FAT3, BIRC3, BCL9L, SCNN1A, MLF2, C12orf57, RNU7-1, U47924.2, EPS8, NDUFA12, UQCC6, MLEC, ANAPC5, MIR5188, ENSG00000270008, WDFY2, PARP2, AL355075.4,
RPPH1, TMEM253, AJUBA, ATL1, JKAMP, L3HYPDH, MNAT1, ENSG00000289180, COX16, IGHV3-29, GABPB1, ENSG00000244879, GABPB1-IT1, ENSG00000273674, MAPK6, RPS13P8, CLPX, MTHFS, AC015871.7, ENSG00000260608, DNAH3, TNRC6A, IST1, ASPA, ENSG00000290056,
PEMT, AC020558.1, HDAC5, RNF43, AC006947.1, LOC124900398, PITPNC1, ENSG00000227036, PRPSAP1, SEC14L1, NDUFS7, DUS3L, IER2, AKAP8, FFAR1, ZNF575, ERCC1, ENSG00000290050, SF3B6, FAM228B, AGBL5-AS1, AGBL5, RAB1A, NFU1, ZC3H6,
MTATP6P26, TMEM185B, AC114760.2, PLEKHM3, SP110, ENSG00000288857, MRPS26, SMOX, SNRPB2, AL034428.1, EYA2-AS1, ZNFX1, ZFAS1, SNORD12C, ENSG00000274760, ENSG00000277830, HIRA, MRPL40, CCDC74BP1, SNORD83B, LOC124905134, MKRN2, GOLGA4, ERC2-IT1, ZBTB38,
CCNL1, NCEH1, AC108667.2, STX18, STX18-AS1, BOD1L1, MIR5091, RELL1, ENSG00000205794, UTP3, AFF1, AC092435.1, RPS3A, MIR4276, CENPU, LINC01513, CDH10, PDE4D, ENSG00000229666, S100Z, ZFYVE16, ENSG00000289317, JADE2, DOCK2, BNIP1,
ENSG00000253172, ENSG00000219993, H2BC12, AL121944.1, SNRPC, EYS, IRAK1BP1, TAGAP-AS1, AC010082.1, GGCT, CAV1, RBM28, RNU7-27P, AC007938.1, LUC7L2, NDUFB2, NDUFB2-AS1, CTSB, TRMT9B, AC107373.2, LOC107986935, NBN, NFX1, CCL27, ENSG00000290644,
RGS3, DAB2IP, SEC16A, ACOT7, CROCCP2, MIR3972, ENSG00000158747, MICOS10, MICOS10-DT, ENSG00000270136, USP48, ZNF683, FGR, ENSG00000284543, STK40, MIR6732, LINC01359, LRRC40, SRSF11, CLCA2, GTF2B, DENND2D, RNVU1-7, RNVU1-21, MIR5087,
H2AC20, H2BC21, UBE2Q1, LMNA, ENSG00000279430, RGS5, NUF2, LOC127814295, TOR1AIP1, AL353708.3, PIK3C2B, AC092803.4, ATF3, CAPN2, MTR, ENSG00000277099, COX20, BX323046.2, ZNF239, TYSND1, DDIT4-AS1, ENTPD1-AS1, ARMH3, CTBP2, ENSG00000256206,
RPS13, CCDC34, AL135934.1, SLC3A2, OTUB1, PRDX5, TRMT112, ENSG00000278050, CFL1, NDUFC2, NDUFC2-KCTD14, DYNC2H1, ALG9, DSCAML1, ABCG4, LOC403312, RAD52, ENSG00000258017, ZNF385A, AC079313.2, ARHGAP9, MARS1, MON2, MIRLET7IHG, AC048341.2,
ENSG00000236333, NR2C1, ENSG00000257514, LINC00426, USPL1, ENSG00000230710, WBP4, GTF2F2, ENSG00000259060, ENSG00000258457, ENSG00000259132, SRP54, ENSG00000258704, MIS18BP1, ENSG00000258623, SRSF5, NOP10, NUTM1, ENSG00000259418, GALK2, MINDY2, MINDY2-DT, SMAD3-AS1, FEM1B, ENSG00000260657,
WDR73, FANCI, AP3S2, LOC101929566, ZNF263, CDIP1, USP31, MTND4LP25, ATXN1L, PIGL, PSMD3, VPS25, LOC124904138, ENSG00000279602, ETV4, MRPS23, TACO1, SOX9-AS1, UNC13D, ACOX1, TEN1, TEN1-CDK3, GPS1, RFNG, TGIF1,
RIOK3, OSBPL1A, ENSG00000280365, AC090409.1, RPS15, ENSG00000196826, ZNF564, STX10, ADGRE5, ISYNA1, ZNF383, GMFG, MIR330, NPAS1, LOC124904731, ZNF581, ZBTB45, RNASEH1, RNASEH1-DT, ENSG00000286905, GREB1, OST4, MEMO1, AC107081.4, TIA1,
STAMBP, ST3GAL5, KANSL3, LOC105373508, AC108058.1, IL38, RNU6-1180P, HNRNPA3, AC079305.3, MIR4444-1, LOC729254, ENSG00000229647, CTDSP1, AC006037.1, FAM240C, ENSG00000224711, AL158042.1, HM13-AS1, BCL2L1, RBL1, AL136172.1, MROH8, RPN2, L3MBTL1, FITM2,
TP53RK, ENSG00000271784, RBM38, ENSG00000218018, HLCS, AATBC, ENSG00000275942, ENSG00000277941, Z82244.2, MOV10L1, ITPR1, SRGAP3, ATG7, RBSN, ENSG00000289750, PLCL2, GOLGA4-AS1, INKA1, MAGI1, MIR544B, RAB7A, CFAP92, DIPK2A, SLC33A1, ENSG00000284952,
LOC105374174, PPM1L, ENSG00000260572, AC107294.3, HTT, DOK7, ZCCHC4, RBPJ, RBM47, ENSG00000249216, ENSG00000289379, SEC31A, THAP9, THAP9-AS1, ABCG2, RNA5SP164, EXOSC9, MFSD8, ABHD18, TBC1D9, ENSG00000273472, TMA16, AC106895.1, ENSG00000250247, FBXO4,
PLK2, TRIM23, TRAPPC13, SHLD3, AP3B1, AC009126.1, CSNK1A1, FAXDC2, OR1X1P, HMGB3P22, BTNL8, TRIM41, AL139807.1, H2BC5, ENSG00000289117, H4C5, H2BC8, H2AC8, H2BC11, MDC1, TUBB, SRSF3, DST, MTO1, RNU6-975P,
COL12A1, RWDD1, ENSG00000289304, ENSG00000275339, PHACTR2, RSPH3, SUN1, NUP42, PURB, AC004854.2, CALN1, ENSG00000284707, ZNF3, ENSG00000228393, AC005050.3, DOCK4, ZNF277, ENSG00000236580, LINC-PINT, REPIN1, RP1L1, CHILL1, MAK16, CFAP418, CFAP418-AS1,
VPS13B, VPS13B-DT, EIF3H, UTP23, PLEC, AQP3, TRMO, AL499604.1, TGFBR1, SLC44A1, ENSG00000288956, RNU6ATAC, TBL1X, ENSG00000231566, OR5BH1P, RNU4-44P, ISG15, SKI, TP73, RPL22, BX284668.6, ENSG00000290122, LINC01778, THRAP3, SF3A3,
RNU5E-6P, TMEM69, ENSG00000116652, CCN1, ENSG00000230434, CLCC1, ENSG00000287978, LYSMD1, ENSG00000163156, MRPL24, AL121987.1, PRDX6-AS1, DARS2, CENPL, STX6, LAMC1, SMG7-AS1, SMG7, DSTYK, CD55, NSL1, TATDN3, ENSG00000227925, TMEM63A, LINC01139,
LINC02897, TASOR2, PFKFB3, TAF3, BMS1, LIPA, HELLS, OGA, KCNIP2-AS1, COL17A1, ITPRIP, BUB3, EDRF1, EDRF1-DT, AL158835.2, INSYN2A, SIRT3, ZNF195, LOC283299, METTL15, EIF3M, NAT10, IFTAP, RAG2, HSD17B12,
NR1H3, ACP2, SMTNL1, TUT1, ENSG00000255508, B3GAT3, RNU2-2, VPS51, C11orf68, DRAP1, AP006287.2, KLC2, LOC124902694, PITPNM1, GSTP1, NUDT8, ENSG00000279459, CREBZF, PANX1, YAP1, YAP1-DT, PIH1D2, NKAPD1, PTS, ARHGEF12,
IQSEC3-AS3, AKAP3, NDUFA9, ENSG00000255639, ENSG00000256155, ERP27, TMEM117, SCAF11, ENSG00000289046, AC008083.3, ENSG00000257848, NR4A1, ATG101, AAAS, RPS26, AC034102.3, ZC3H10, SLC16A7, CNOT2, PRANCR, GPN3, FAM216A, VPS29, RAD9B, ENSG00000278993,
RPL6, RPLP0, PXN-AS1, AC145423.3, HMGB1, ENSG00000237879, HSPH1, CCDC122, LACC1, SLC25A30, ENSG00000251015, SUCLA2, NUDT15, BCRP9, ENSG00000289878, BIVM, BIVM-ERCC5, LINC03082, PRECSIT, ABHD4, AC243965.2, SLC25A21, SLC25A21-AS1, PNN, MIA2,
MAP4K5, CGRRF1, GCH1, ZBTB25, ZBTB1, AC004817.3, RBM25, ENSG00000258813, PTGR2, ENSG00000258653, PSMC1, DGLUCY, BDKRB1, AC127522.1, ZNF770, AC051619.7, COPS2, ENSG00000259467, AP4E1, LEO1, PIGB, PIGBOS1, HERC1, SNX1, CIAO2A,
AAGAB, IQCH, HEXA, HEXA-AS1, ENSG00000260729, BBS4, HIGD2B, MORF4L1, ENSG00000259367, RN7SL346P, SNRPA1, SNRPA1-DT, UBE2I, TEDC2-AS1, ERI2, ATXN2L, AC145285.3, SH2B1, TUFM, ADGRG1, ZFP90, NQO1, NQO1-DT, MBTPS1, ENSG00000260018,
ZFPM1, ANKRD11, RPL13, DBNDD1, WDR81, SLC52A1, DHX33, ENSG00000262099, MAP2K3, ENSG00000263370, TEFM, KRT15, ENSG00000278954, STAT3, UBTF, GOSR2, ENSG00000261886, ENSG00000262633, ITGA3, CUEDC1, SNORD104, SNHG25, SNORA50C, ENSG00000281311, NOL11,
SPHK1, SNHG20, SCARNA16, MIR6516, RPTOR, ENSG00000289764, SS18, RMP24, ENSG00000278986, RTTN, LOC105372180, ZNF554, RPL36, TRIR, AC011446.3, TPM4, ENSG00000268193, TSSK6, LINC00662, LINC02987, AC010511.1, ZNF540, ZNF571, PSMD8, SAMD4B,
AC011445.2, BLVRB, SPTBN4, ZNF576, IRGQ, SRRM5, MIR8085, TBC1D17, AKT1S1, POLD1, ZNF331, FCAR, ZNF837, ID2-AS1, RRM2, ENSG00000226041, ASXL2, LTBP1, AC010883.3, ZFP36L2, LINC01126, PPP4R3B-DT, PPP4R3B, CCT4, MCEE,
MPHOSPH10, MTHFD2, DCTN1, WBP1, HTRA2, ZNF892, ENSG00000289370, MITD1, MRPL30, EIF5B, ENSG00000235522, RANBP2, CCDC138, ACTR3, AC110769.2, LINC03124, MBD5, LYPD6, RIF1, GAD1, DCAF17, METTL8, ASNSD1, ASDURF, ENSG00000286165,
INPP1, STRADB, TRAK2, TMEM237, AC007279.2, MIR1244-1, COPS7B, UGT1A6, CAPN10, CAPN10-DT, AL121892.1, CST3, ENSG00000279322, HM13, SNHG11, ENSG00000224565, ARFGEF2, CEBPB-AS1, ANKRD20A11P, AP001432.1, LINC01679, SLC19A1, SMTN, RPL3, SNORD43,
MRTFA, ENSG00000235513, RANGAP1, TOB2, ENSG00000289841, ITPR1-DT, LOC124906209, CRELD1, MRPS25, SACM1L, ENSG00000230530, HYAL3, NAA80, ENSG00000240359, SLC25A26, ARL6IP5, ENSG00000184220, TMEM39A, SEMA5B, DAGARR, ZNF148, ENSG00000289324, ANAPC13, CEP63, SLC25A36,
ANKUB1, RNF13, SERP1, SIAH2, ENSG00000289005, FNDC3B, EIF4A2, ENSG00000224614, HTT-AS, SLC2A9, ARAP2-AS1, RHOH, C4orf36, CAMK2D, IL7R, ENSG00000177738, ENSG00000251131, HEXB, ENC1, RAPGEF6, IRF1, SAR1B, IL12B, ENSG00000249738, MAT2B,
ATP6V0E1, RIPK1, SMIM13, NOL7, ENSG00000261071, GMNN, H2AC9P, ZSCAN9, LINC02569, PPP1R18, CSNK2B, GPANK1, ENSG00000263020, LSM2, PSMB9, LINC03219, ENSG00000289559, MAPK13, SACK1B, ENSG00000289911, PDSS2, NUS1, ENSG00000289372, NCOA7, BCLAF1,
LOC124901408, TXLNB, RAET1K, DCPH1, RMND1, ADAP1, CYCS, LSM5, CDK13, CCDC146, ENSG00000214439, ENSG00000291121, SEM1, ZSCAN25, GNB2, MUC17, PSMC2, CAV2, FMC1, FMC1-LUC7L2, ZNF786, ABCB8, PRKAG2, AC009630.2, ENSG00000271938,
ENSG00000289603, LOC105375826, RRS1, RRS1-DT, AC023200.1, YWHAZ, EIF3E, MTBP, MRPL13, NSMCE2, WASHC5, AC083843.2, ENSG00000289405, SACK1H, GPT, SNAPC3, UBAP2, RN7SKP114, ENSG00000288949, DNAJB5, CCDC107, RMRP, TSTD2, NCBP1, PTBP3,
ENSG00000230284, LOC613206, HSPA5, HSPA5-DT, GLE1, ZER1, ENSG00000204055, TOR1A, SNAPC4, SSNA1, ANAPC2, ENSG00000228780, EOLA1-DT, PLXNB3, MTCO3P12, MTATP8P1, MTATP6P1, AL645608.1, C1orf174, LINC01134, KCNAB2, VAMP3, DFFA, TMCO4, OTUD3,
ECE1, PNRC2, PAQR7, GPR3, PPP1R8, ENSG00000286433, ADGRB2, MTF1, ENSG00000230955, ZMYND12, PPCS, C1orf210, RNU5D-1, EIF2B3, LRRC41, UQCRH, ENSG00000225779, NDC1, FYB2, ENSG00000237352, LINC00466, SLC35D1, GADD45A, ZRANB2, ZRANB2-DT,
CRYZ, TYW3, ZNHIT6, LINC01140, GBP4, AC099063.4, ZNF644, RPL5, DIPK1A, ENSG00000289544, BCAR3, SLC25A24, ENSG00000280186, KCNC4, CEPT1, DRAM2, PTPN22, WARS2-AS1, PIAS3, LOC124904613, CHD1L, ANP32E, RNU6-1309P, MRPL9, OAZ3,
SLC27A3, SLC50A1, GBA1, BCAN-AS2, AL358115.1, ENSG00000230124, NIBAN1, IVNS1ABP, ENSG00000273004, LINC01353, UTP25, RNU5A-8P, DTL, INTS7, BPNT1, LINC01641, LINC01348, HEATR1, PLD5, DRC8, KIF26B, PFKFB3-AS1, LOC107984202, COMMD3, COMMD3-BMI1,
EPC1, ALOX5, AC069547.2, SGMS1, TFAM, ARID5B, DNAJC9, DNAJC9-AS1, POLR3A, KIF11, AL157396.1, NOC3L, CC2D2B, BLNK, PPRC1, CUEDC2, ACTR1A, TAF5, MXI1, TRUB1, TOLLIP, TOLLIP-DT, LSP1, ENSG00000276105, ENSG00000276494,
NAP1L4, COPB1, UEVLD, DNAJC24, DCDC1, HIPK3, API5, MIR4487, LOC105369329, FADS2, RCOR2, RPS16P6, SYVN1, FRMD8, MALAT1, LTBP3, MUS81, FOSL1, MRPL11, DPP3, ENSG00000255517, SYT12, RHOD, AP001885.2, POLD4,
TMEM134, KMT5B, SPCS2, XRRA1, NEU3, ARRB1, AMOTL1, ENSG00000240652, ATM, CRYAB, HSPB2, HSPB2-C11orf52, BUD13, BUD13-DT, COX7CP3, MIR4492, SLC37A4, H2AX, USP2-AS1, MIR100HG, SPA17, SIAE, STT3A, CHEK1, ENSG00000288907,
TP53AIP1, FERRY3, RAD51AP1, CD9, PLEKHG6, LTBR, LOC105369728, ENSG00000291107, MAGOHB, CREBL2, DERA, C2CD5, ENSG00000250166, AC087239.1, ENSG00000289928, AC022509.3, CPNE8, PLEKHA8P1, ANO6, AQP6, KRT80, ENSG00000290754, DGKA, CTDSP2, MIRLET7I,
LINC01465, SRGAP1, RAP1B, SLC35E3, RAB3IP, RAB3IP-DT, RAB21, LOC124900325, MRPL42, VEZT, FGD6, RNA5SP371, ASCL4, ALKBH2, ARPC3, ZCCHC8, AC127002.2, ABCB9, OGFOD2, ENSG00000256028, NUP58, AL590787.1, ALG5, KBTBD6, KBTBD6-DT,
KBTBD7, LCP1, RB1, CKAP2, CKAP2-DT, FBXL3, MYCBP2-AS1, IPO5, PNP, NRL, ARHGAP5, ENSG00000258655, MIA2-AS1, RPS29, SAV1, ENSG00000289866, RTRAF, FBXO34, FBXO34-AS1, DHRS7, GPHN, PALS1, BATF, AF111169.3, AHSA1,
VIPAS39, AL049775.2, GALC, RIN3, ZNF839, RCOR1, CRIP2, IGHV3-63, SNORD64, PWAR5, PWAR1, SPRED1, GCHFR, CHAC1, LOC105370792, UBR1, CCPG1, PIERCE2, AC025271.4, CLN6, ENSG00000259452, THSD4, PKM, ARIH1, ENSG00000261423,
AC100835.1, CLK3, IMP3, AC105020.6, ADAMTS7, ST20-MTHFS, ENSG00000288604, AC015660.5, MEF2A, RHOT2, CIAO3, AC120498.9, UNKL, UQCC4, NUBP2, ABCA3, ELOB, LOC124903629, AC087190.2, ITPRIPL2, ENSG00000261427, REXO5, UBFD1, EARS2, NPIPB6,
SPNS1, ENSG00000261067, CD2BP2, ENSG00000260219, SEPHS2, ITGAL, PRR14, PYCARD-AS1, LOC100421259, ENSG00000260450, CYLD-AS2, OGFOD1, NUDT21, ENSG00000260851, CIAO2B, AC027682.4, SLC7A6, DHODH, ENSG00000279378, GAN, ENSG00000289067, ENSG00000268804, AC126696.1, BANP, RNF166,
CTU2, TCF25, CHRNB1, ZBTB4, MIR4521, HS3ST3B1, ZNF286A, ENSG00000255104, ENSG00000263934, TLCD1, FLOT2, AC024267.6, SLC6A4, C17orf75, RFFL, LOC105371749, ENSG00000279775, PSMC3IP, AC067852.5, RPL27, AC003102.1, ENSG00000288877, HEXIM2, ENSG00000224505, ENSG00000267446,
TOB1, TOB1-AS1, MBTD1, UTP18, COX11, STXBP4, COIL, AKAP1, AKAP1-DT, TSPOAP1, STRADA, PSMC5, FTSJ3, SMARCD2, DDX5, SOX9, SNHG16, SNORD1C, LOC112268198, AC111170.1, MIR4739, LINC02078, ACTG1, ENSG00000265907, ENSG00000262001,
CEP192, ENSG00000266969, SLC14A1, TCF4, WDR7, TXNL1, RNU6-567P, SERPINB8, LOC105372165, TXNL4A, TMEM259, TJP3, SH3GL1, TNPO2, AC008764.7, MRPL34, NDUFA13, ENSG00000258674, FXYD3, LSR, ARHGEF1, GSK3A, ENSG00000279539, KCNN4, CALM3,
PPP5D1P, AP2S1, SPHK2, TMEM277P, ENSG00000242411, SDC1, UBXN2A, ITSN2, CENPO, PTRHD1, RNU6-942P, EMILIN1, SUPT7L, SLC4A1AP, LBH, LINC01819, COMMD1, LOC105369167, ANXA4, SNRNP27, LINC01816, NAGK, AC007881.3, MOB1A, C2orf81,
WDR54, ENSG00000159239, INO80B, INO80B-WBP1, AUP1, POLR1A, PTCD3, RNU2-63P, LOC105374852, IGKV1-27, PDCL3, EDAR, AC017002.6, ENSG00000231926, DDX18, CLASP1, NIFK-AS1, POLR2D, ENSG00000248796, ENSG00000224679, DARS1-AS1, WDSUB1, METTL5, GORASP2, MTX2,
CASP8, TMBIM1, USP37, CNOT9, ANKZF1, ATG9A, WDFY1, ENSG00000286239, RHBDD1, MFF, MFF-DT, GPR55, AC012507.3, CHRNG, IDH3B, ENSG00000228293, GPCPD1, TMX4, ENSG00000229766, PLCB4, RBBP9, XRN2, AL117332.1, CST9LP2, ACSS1,
NANP, ZNF337-AS1, DUX4L37, EIF2S2, PROCR, SRSF6, ENSG00000288000, ADA, RNU6ATAC38P, WFDC3, CSE1L, CSE1L-DT, FAM217B, PPP1R3D, AL357033.3, ENSG00000268858, AP000254.2, SCAF4, GART, SON, MX1, ENSG00000227702, TFF1, WDR4, PFKL,
SSR4P1, LZTR1, AC002470.1, YDJC, TPST2, LOC105372988, LINC01399, MICALL1, TTLL12, SAMM50, TBC1D22A, TRNT1, BHLHE40, BHLHE40-AS1, RPL32, DPH3, OXNAD1, OSBPL10, ENSG00000284669, EIF1B, ENTPD3-AS1, CCDC51, TMA7, NDUFAF3, DALRD3,
GNAI2, ABHD14B, PSMD6, ARL6, PLCXD2, GCSAM, TBILA, SLC35A5, ATG3, AC093010.2, RPN1, ACAD9, ACAD9-DT, ISY1, ISY1-RAB43, ENSG00000288996, ATP2C1, PCCB, STAG1, STAG1-DT, MRAS, U2SURP, U2SURP-AS1, WWTR1, WWTR1-AS1,
EIF2A, P2RY1, PDCD10, SERPINI1, MYNN, SEC62, FHL1P1, LINC02015, CCDC39-AS1, CCDC39, ALG3, EEF1AKMT4, EEF1AKMT4-ECE2, FETUB, AC112907.3, ENSG00000289385, TMEM128, ENSG00000289032, PI4K2B, GUF1, NIPAL1, CNGA1, AASDH, ENSG00000269921, G3BP2,
USO1, COQ2, ABRAXAS1, SMARCAD1, SMARCAD1-DT, PDLIM5, ENSG00000223006, NDUFC1, NAA15, ENSG00000145391, MGST2, TMEM154, TRIM2, MND1, ETFDH, C4orf46, AC080188.1, ANKRD37, UFSP2, CFAP96, SDHA, CCDC127, ENSG00000286001, LOC124901165, NSUN2,
SRD5A1, ENSG00000248587, TTC33, ANXA2R, BDP1, MRPS27, NSA2, GFM2, SCAMP1, SCAMP1-AS1, VCAN, POLR3G, MBLAC2, CAST, RIOK2, AC008883.3, ST8SIA4, ENSG00000289912, STARD4, STARD4-AS1, SEMA6A, SEMA6A-AS2, AFF4, AFF4-DT, CDKL3,
UBE2B, ENSG00000273345, FGF1, ATOX1, AC091962.1, CNOT8, BOD1, FAF2, ZNF346, RNF130, ENSG00000280161, LINC01962, ENSG00000250222, AC008443.4, WRNIP1, TMEM14B, TMEM14B-DT, ENSG00000272162, MAK, ENSG00000289863, NHLRC1, H2AC6, H2BC4, ENSG00000216331, H2AC7,
H2BC7, ENSG00000282988, HMGN4, H4C11, H4C12, H2BC17, H2AC17, ENSG00000224157, HCG15, DEF6, TFEB, BYSL, MED20, ENSG00000288721, CCND3, ENSG00000231881, SLC29A1, GCLC, PTP4A1, AL135905.1, LOC128125822, CYB5R4, PNISR, ENSG00000228506, ATG5,
ENSG00000287044, CD164, AL359711.2, VTA1, NMBR, IQCE, AC072054.1, ANKMY2, BZW2, IL6, IL6-AS1, GARS1, YAE1-DT, YAE1, ENSG00000259826, COA1, POLR2J4, ENSG00000273432, ENSG00000290872, TMED4, AC004938.2, H2AZ2, LINC00174, LINC03011, TMEM248,
TMEM243, SRI, AKAP9, ARPC1A, ENSG00000284292, LOC105375421, PTCD1, CPSF4, FAM185A, AC105052.5, DNAJC2, HBP1, CBLL1, CBLL1-AS1, CAV2-DT, HILPDA, HILPDA-AS1, ENSG00000273184, TNPO3, TPI1P2, STMP1, AGK, AGK-DT, ENSG00000290095, MTMR9,
AF131216.4, PCM1, ENSG00000253455, ENSG00000253702, ATP6V1H, ASPH, MIR4470, PEX2, ENSG00000288756, RBIS, AP003472.2, ANKRD46, ENSG00000253633, ENSG00000250929, NUDCD1, ENY2, AC021733.4, ATAD2, NDUFB9, TATDN1, CYRIB, ENSG00000253720, SLC33A2, ZNF7, ENSG00000231909,
TUSC1, TZMP1, TOPORS, ENSG00000288684, APTX, GNE, DCAF10, ZFAND5, ENSG00000288865, TRPM6, CARNMT1, RFK, SYK, SPTLC1, CENPP, NOL8, ZNF510, DNAJC25, DNAJC25-GNG10, LRRC37A5P, GSN, PPP6C, LRSAM1, RPL12, SH2D3C,
AK1, PTPA, GTF3C4, DDX31, REXO4, FAM9C, MED14, ENSG00000234636, TAF7L, ZDHHC9, ELF4, KLHL21, CASZ1, KAZN, EPHA2, ENSG00000227959, NBPF1, ENSG00000186301, UBR4, EMC1-AS1, CDC42, WNT4, ENSG00000285873, ZBTB40, ZNF436,
ZNF436-AS1, TCEA3, LYPLA2, DHDDS, SLC9A1, TMEM222, WASF2, MATN1-AS1, TXLNA, ZBTB8A, GJB5, TRAPPC3, LSM10, PPT1, FOXJ3, IPO13, ENSG00000288573, MMACHC, CCDC163, PRDX1, KLHL27, PIK3R3, TTC39A, SCP2, TTC4,
LOC101926907, ITGB3BP, EFCAB7, LEPR, LEPROT, SERBP1, ENSG00000289881, DDAH1, PKN2, PKN2-AS1, DNTTIP2, AGL, CDC14A, TMEM167B, TMEM167B-DT, AL356488.2, SCARNA2, ST7L, CAPZA1, SLC16A1, RSBN1, AL137856.1, SIKE1, WDR3, GDAP2,
WARS2, RNVU1-26, ENSG00000290121, LOC124904634, PRKAB2, ENSG00000180867, AC242426.2, ACP6, RNVU1-3, RNVU1-27, NOTCH2NLC, RNU2-17P, TARS2, RN7SL600P, ANXA9, LCE1F, GATAD2B, LOC101928059, CRTC2, MIR6737, RPS27, UBAP2L, LTAP1, ADAR, MSTO1,
LAMTOR2, GPATCH4, PRCC, SLAMF8, LY9, HSD17B7, ENSG00000289466, AL021026.1, ZBTB37, GAS5, AXDND1, DHX9, ENSG00000287808, C1orf21, TPR, ODR4, RGS1, MROH3P, CSRP1, CSRP1-AS1, PPP1R12B, ENSG00000228288, AC098934.4, SNRPE, IKBKE,
ANGEL2, ENSG00000226211, SNAP47, GUK1, DISC1, LINC01132, TOMM20, B3GALNT2, RPL7AP82, ZNF670-ZNF695, ZNF670, WDR37, LOC124902532, MANCR, DHTKD1, PRPF18, KIAA1217, PDSS1, SELENOOLP, ENSG00000279212, MASTL, YME1L1, ENSG00000233825, ZNF33A, HSD17B7P2,
NCOA4, CCDC6, ZNF365, ENSG00000285837, LOC283045, AC022387.2, CTNNA3, HNRNPH3, KIFBP, PPA1, NODAL, MRPS16, ENSG00000227540, CHCHD1, ENSG00000288823, ADK, ENSG00000225652, SFTPD, SH2D4B, SHLD2, GLUD1, IDE, TBC1D12, HPS6, ENSG00000166272,
BORCS7, ENSG00000270316, AL358790.1, SMC3, ENSG00000288938, CACUL1, TIAL1, PTPRE, TUBGCP2, PSMD13, PTDSS2, DENND2B, IPO7, ZNF143, ZNF143-AS1, SWAP70, SBF2-AS1, AC011092.3, CYP2R1, PIK3C2A, LINC02729, SPTY2D1, QSER1, TCP11L1, CD59,
PDHX, APIP, COMMD9, ARFGAP2, TIMM10, FADS1, AP001363.2, LBHD1, UQCC3, BSCL2, ATL3, COX8A, ENSG00000256100, DNAJC4, ENSG00000289058, TM7SF2, AP003068.1, ENSG00000289883, ENSG00000290061, CCDC85B, YIF1A, RAD9A, RPS6KB2, NDUFS8, GLTC1,
C11orf24, LOC105369363, FADD, RELT, UCP2, AP003717.4, LIPT2, LIPT2-AS1, RNF169, KCTD14, RAB38, CEP295, MRE11, ANKRD49, CARD18, NPAT, ZC3H12C, POU2AF1, SIK2, RPS25, TRAPPC4, ENSG00000283704, HYLS1, ENSG00000289223, SNX19,
KDM5A, CCDC77, FKBP4, ITFG2-AS1, ITFG2, ENSG00000258325, TSPAN9, TAPBPL, CD27-AS1, GAPDH, ING4, AC125494.1, LPCAT3, ENSG00000284522, KLRD1, ARHGDIB, AEBP2, IRAG2, AMN1, AMN1-AS1, FGD4, ALG10B, ENSG00000257718, ENSG00000289229, PCED1B-AS1
